# G-292 clone A141B1

Organism: Homo sapiens
Source: Enrichr library DepMap WG CRISPR Screens Broad CellLines 2019
Set type: genes whose CRISPR knockout reduces the fitness of a cancer cell line
Resource: https://depmap.org/

Genes (343):
MED27 FAM89B ACOT12 EAPP CMPK2 HCRTR1 LIG1 DNMT1 SLC35B2 RFC1 MRPL51 TSC22D2 KRT17 SYNCRIP NPIPA5 SH3RF2 ARPP19 PLEKHN1 OGFOD1 CYFIP1 GGNBP2 MED31 DDN ATXN7L3 CLK2
NDUFS8 CBLN1 BCCIP MED24 OVOL2 CRAMP1 CLPS TM7SF2 FDX1 MAEA RMND5A ELMO2 PARN FOSL1 BRMS1 MARCHF9 C17orf58 TBC1D29P MCM10 PFDN4 EGLN2 GPR137C PRKCE EFNB3 H2BC3
CS PDCL TWF1 MBNL1 ANKS6 DAXX GPR61 XRCC4 TMED10 OR8I2 H1-4 DPH1 SLC25A48 ZZZ3 GPX2 BRAT1 RIC8A TTF1 MCTP1 LTBP3 TULP1 LENG1 LRRC75A TRIP12 SNX32
TBC1D3F BOLA2 SPAG5 GNPNAT1 STK11 CHKA USP6 MATR3 DRG2 CCDC78 MT2A STRA13 HOXA3 TAF1A RANBP9 BRPF1 SLIRP SFR1 NCDN ATP2B1 GID4 ALOXE3 ZBTB12 FAM219A FRG2C
PTAR1 DPM1 TAF3 RHEB LLPH TVP23C RFFL SMCR8 CLUH FANCM IGF2BP3 SEPHS1 ZC3H10 SAP130 HES7 TAF5L EGLN1 H3C1 UTP6 DDA1 UBE2T S100A11 PPP1R14B GON4L BET1
TPM4 MYCBP LARP1 SGPP1 TAF12 TBP GATA3 ATP5MG CD2BP2 SP2 IRS2 TRNP1 PRP4K ENSA JUN SPDYE1 TPH2 PPP6R3 TADA2B CDC25B C19orf25 RPL35A PIGS WDR86 ITGAV
HNRNPA0 UPF3A CBFB RRAGA PIGH OR3A3 SOCS3 PABIR1 CTC1 LIMS1 SMARCAL1 BTAF1 TBC1D28 MUS81 CFAP97D1 SLC35G6 COX10 PSPC1 EIF5AL1 FGFR1 TAF6L KRTAP15-1 KRTDAP C16orf86 PCNX3
FOXC2 ESCO2 FBXO21 LMAN2 NSRP1 MOK EIF4E2 OR1E2 UBE2G2 H3C3 CWC25 OPA1 ARMC5 GID8 DROSHA CCP110 TESK1 SYVN1 HDAC2 CCDC144NL FZR1 CUL7 JUNB ZNF133 KPNA6
PRPF39 UCHL5 H2AC7 ZSWIM7 KRTAP10-9 VPS37C H2BC15 APC ABT1 AAR2 CYP27B1 HS6ST1 FRG1 CYB5R4 SMUG1 SLX9 CCDC144A GABPB1 TFAP4 MEN1 BPTF SPAG11B LIN52 GCSH SLC25A28
NIPBL UBE2S UBALD1 EXOC2 USP19 KRTAP5-9 TAF13 PI4KB EED CHD1 TMEM97 ATP6V0D1 KRTCAP2 SGPL1 SLX1A H2BC21 CDRT15P3 AP1G1 CDS2 H2BC10 EP300 MEMO1 HAPLN2 GNG3 FIGNL1
STN1 RRAGC EIF4EBP1 ZNF771 DGCR8 ZBTB7A RAB23 USP17L5 NFYA CDCA3 DEFB103B ELOA GTF3C3 SUPT20H KIF2C KIF18B EXTL3 UBE2C TRIP13 NAGLU ARPC2 PYURF ACSL3 IRX3 TRNAU1AP
ARHGAP11B TEAD1 TREML2 HSPA8 TSPAN31 DDX19B TRIP6 CCDC43 LYZL4 NUP37 MYB CCNC PXN UBE2Z MRM2 OR2A1 TSSK4 DEFB4A UQCC2 SUDS3 E2F3 SREK1 GIGYF1 C12orf56 TADA1
FANCF EXT1 H2AC18 ERCC4 FOXK1 MINDY2 MAD2L1BP SRD5A3 CSH2 CSKMT PNISR SET MRPL44 GATAD2A NEMF PRR23D2 AAAS LINC02875 KMT2A EHBP1L1 WDR59 RELA TMEM41B DERL2 GAB2
PLCG1 C3orf38 ATP23 ASCC3 XTBD1 RNF25 APOC1 TMED9 CEP68 ARID3A WDR83 EXT2 GNS RPL13A WBP4 EAF1 CDK4 PSMF1
